ZNF737 (zinc finger protein 737)
Homo sapiens, ChEA3 tissue library, prostate

Content: genes co-expressed with the factor in samples of this tissue

Co-expressed genes (300):
ZNF91, ZNF708, ZNF606, ZNF528, ZNF43, ZKSCAN1, USF3, ZNF253, GCC2, ZNF417, DPY19L3, ZNF808, ZNF880, RP11-255H23.2, ZNF552, ZNF254, TAB3, TTC3, MRTFB, LONP2, ZNF587, TET2, ZNF493, ZNF431, UBN2,
PPM1H, BLTP1, RBL2, SBF2, RELCH, PDE3B, GK5, AFF1, ZNF33B, WDFY3, ZNF652, PIAS2, LATS1, GOLGB1, ZNF721, ZNF780B, ZBTB37, COBLL1, PPP1R9A, RANBP2, ARFGEF3, PCMTD1, TNRC6B, CCDC186, KRABD5,
ZNF587B, DENND11, ATP11B, FBXO25, TXLNGY, SECISBP2L, INO80D, ZNF586, ZNF264, ZNF320, ZNF507, TULP4, ZNF280D, ZFP14, ARHGEF38, ZNF704, ZNF613, BICD1, ZNF529, ABCC4, PLEKHM3, SYNJ2BP, RBM47, RC3H1, CHD6,
UTRN, PARD3B, ZNF506, ARHGAP12, USP34, PIKFYVE, ZNF790, ZNF451, ZNF814, RALGAPA1, NAALADL2, ZNF559-ZNF177, SYNRG, HOOK3, SAR1B, ZNF233, POLI, DDX17, ZNF776, ADGRV1, ZDHHC21, ZNF141, CTD-2245F17.3, ZNF350, ZNF470,
AAK1, ARID1B, FBXL20, ZNF559, KMT2C, SENP6, ZFYVE16, BRAF, GUCY1A1, MKLN1, SPG11, ZNF418, AVL9, RP11-1023L17.1, MBD5, ZNF577, SMAD4, ZNF841, ZNF549, KANSL1L, RAB3IP, ZNF268, TTC6, MAML3, LONRF2,
SCARB2, PHC3, ZNF429, BEND4, LRP2BP, PDLIM5, ATP8A1, GRK3, PCCA, EPC1, ZNF33A, ZNF782, RFX3, ZNF189, ELK4, INTS6, AC074141.3, LUZP2, NEDD4L, ZNF626, FBXL4, ZNF667, SERINC5, MSI2, SLX4IP,
FAM111A, MAGI1, BRWD1, ARHGAP32, BICRAL, NHLRC2, ZNF875, FARP1, NBEA, SHPRH, VPS13C, SLC35A3, N4BP2, ZNF677, STX17, FAM13C, ALMS1, ESRRG, MPV17L, ZNF160, RP11-124L9.2, ZNF226, DMXL1, ZNF701, UNC5C,
SCAF8, LPP, ZNF773, AFF4, TMEM106B, ZNF93, ACADSB, FMN1, USP9Y, RBM12B, ABCA5, CLASP2, NOTCH2NLA, N4BP2L2, NFIB, ZBTB44, SMAD9, CCSER1, SMAD2, DOP1B, ZNF568, MDM4, NKTR, ZNF765, PTPN13,
TMEM178B, TC2N, SMG1P1, BMS1P1, TBC1D9, PBOV1, ASH1L, RALGAPA2, ZNF585A, OGT, DNAJB14, NFAT5, AKAP11, STEAP2, MPDZ, ZNF562, PCDHB13, NIPAL2, BMPR2, ARID2, NAIP, ATXN7L1, MYO9A, ZNF85, MBTD1,
SLC12A2, ATG2B, POU5F2, TAOK1, CDYL2, PFN1P2, MGAT4A, ZNF780A, ZNF224, ZNF407, ZNF426, ZNF649, NSUN7, REPS2, UTY, HOMER2, STEAP4, ZNF621, ZNF736, SCAI, PCDHGA8, RAB3B, BIRC6, ERV3-1, RP11-274B21.1,
ZNF717, ETFBKMT, DNAH7, CA5B, CPLANE1, GOLGA4, DNAJC10, TET3, FZD3, MED28, SORBS2, ICA1, ZNF345, CNTNAP2, MYSM1, LIG3, ZNF675, GUSBP2, ZNF321P, ACTR3C, NCOA2, TIGD1, SMG1, RGPD5, JMY,
ELF2, SMARCA2, TVP23C, PATJ, TUT7, HLCS, ABAT, KIAA0825, SPDYE16, DOP1A, ZNF571, ESCO1, ZNF793, AP000769.1, FAM221A, PLA2G12A, PHF3, KIF5C, PCDHGA4, CDKL5, ZNF117, TET1, NOPCHAP1, ZNF260, DDI2
